decreased rate of cellular respiration
Schizosaccharomyces pombe, PomBase single-locus phenotype annotations

A cellular process phenotype observed in the vegetative growth phase of the life cycle in which the rate, or speed, of cellular respiration is decreased.

Identifier: FYPO:0000564
Synonyms: decreased rate of cellular respiration during vegetative growth; decreased rate of respiratory metabolism; reduced rate of cellular respiration
Parent terms: is a abnormal cellular respiration; is a abnormal cellular process during vegetative growth

Genes whose perturbation gives this phenotype (2):
- fxn1 (frataxin): fxn1+ (wild_type, Overexpression, Substance quantification) PMID:24997422
- coq8 (protein kinase COQ8): coq8delta (deletion, Other) PMID:8668131
